# NFYC (nuclear transcription factor Y subunit gamma)

Organism: Homo sapiens
Source: ChEA3 tissue library, heart
Content: genes co-expressed with the factor in samples of this tissue

Co-expressed genes (300):
COQ4, SCMH1, FNTB, PCIF1, ZNF362, REPIN1, SMARCD3, MED24, PRPF40B, JUP, TMEM94, PPP5C, SNTA1, GBA2, GNAS, RANBP10, PMF1, SAMM50, ZNF76, ACTR1B, PPP1R14C, GATA4, ALDH4A1, SOBP, SLC29A2,
UNK, TPM1, MYO18A, GPS1, NECAB3, MARK2, CORO6, APBB1, TRAPPC9, TRMU, NAA40, ELAC2, RNF207, PANK4, DMAP1, PRDX2, ATP5MC2, SLC20A2, UNC45B, IL11RA, PAN2, PAF1, CRIP2, KLHDC3, RNF5,
TAB1, TMEM201, CAP2, SRF, HIGD2A, TSPAN18, ATP5F1B, HID1, PPIF, ROGDI, KCNH2, PYGB, ACAD8, GALT, RNF31, GNG5, MVB12B, TJAP1, FBH1, TRAP1, NUBP1, PHF21A, UCKL1, ZSCAN18, RPRD1B,
CHST10, MTFR1L, TNNT2, ACTC1, ARF1, PGAP3, THRA, MTSS1, NKIRAS2, PHF2, TARS2, POLD2, ARHGAP1, PACS2, FXYD6, DDX51, R3HCC1, FAHD2A, DELE1, MADD, PPP2R1A, FITM1, TSPOAP1, SUGP2, HDAC6,
NELFCD, EIF2B5, POLL, ARAF, ZNF276, FHIP1B, DMAC2, PTOV1, CCDC97, CASZ1, ZNF853, ULK3, RAB5B, FAM3A, MATCAP1, ARHGEF9, ACAD9, TECR, DHX30, MCRS1, ARHGAP44, SNX15, UBE2O, USP4, RHOT2,
DPH7, SAT2, CHKB, CPSF7, GPI, CUEDC2, DCAKD, UBTF, TSPYL4, DAB2IP, MDH2, FBXO42, RTL8A, CMTR1, BCAM, IFT27, MRPL15, OXA1L, TSPAN9, ENOSF1, KLHL30, ARPIN-AP3S2, ENO3, SPG7, PDXP,
COQ8B, GABBR1, CRLS1, MMAB, RAB11B, EPHX2, VPS45, RCSD1, DENND4B, EIF3K, FOXJ2, MOAP1, MYL4, INPPL1, ERBB2, ILKAP, TUFM, HEXD, PPIL2, HMGN3, MTARC2, JPH2, CTDSP1, GORASP1, KLHDC8B,
FAHD2B, AIFM1, ERAL1, QARS, BCAT2, SGF29, TCHP, GNPAT, SREBF2, LRCH4, BAP1, PPP1R26, RAPGEFL1, SMYD1, ST3GAL3, MTUS2, GAMT, PLAAT1, DNAJC11, DCAF5, ACTR1A, INPP5E, MAPK8IP3, WDR6, TMC6,
CAND2, POPDC2, HABP4, PCBD1, BAG6, VPS28, KIAA0319L, PSMB7, HSPB7, SELENOW, DTX3, SPEG, FCSK, PDK2, GGA2, SPRY2, UBQLN2, PYROXD2, PI4KA, TMOD1, AAAS, SGTA, GATA6, ZXDC, KAT5,
MUS81, RNPS1, HDAC5, PYGO2, MBD1, DDX24, TMEM53, PMPCA, ATP1B1, MT-CO1, BANF1, PEX19, POMGNT1, DNAJA3, SH2B1, PFDN1, DNM2, IDH3G, OGG1, TCEA2, PRDM16, STRADA, ARHGEF11, OTUB1, POLM,
WDR59, SPPL3, SPSB4, ST6GAL1, PHKA2, SFXN4, RAD23A, TFEB, HAND2, FGF18, LPCAT4, CTBP1, MIB2, RTL8C, NCAPH2, PACSIN2, PIN1, PPP2R3B, ETFB, BZW2, SLC2A11, MRPS11, EVL, TLE5, CAMTA1,
DNAJC4, NACA, ABCD4, ANO8, SGSM3, UCK1, CAMK2A, SLC7A6OS, HMCES, ZNF592, GSTM4, PRPF6, CHERP, SCCPDH, LRRC10, HACL2, RGL2, ZNF444, UBB, ENTREP1, B4GALNT3, FH, PLEKHA7, TRUB2, CIAPIN1
